Organism: Homo sapiens
Source: Harmonizome dataset Pathway Commons Protein-Protein Interactions
Set type: interacting protein
Association: protein-protein associations from low-throughput or high-throughput protein-protein interaction data
Measurement: association by data aggregation

Genes (532):
AASS, ABCB7, ABCE1, ACIN1, ACLY, ACOT8, ACSL5, ACTA1, ACTG1, ACTL6A, ACTR1A, ACTR1B, ADNP, AFG3L2, AGO2, AGPS, AHCTF1, AIFM1, AKAP8, AKAP8L, ALDH18A1, ALDH1B1, ALDH8A1, ALYREF, AP1G2,
AP2M1, AP3B1, ARF4, ARHGEF2, ARL1, ASS1, ATAD2, ATG2B, ATP1A1, ATP2A2, ATP2A3, ATP5F1A, ATP5F1C, ATP5MF, ATP5PO, BAG2, BAZ1B, BCLAF1, BCR, BDH1, C1QBP, CAD, CALML5, CALU, CAMK2G,
CCN1, CCNB1, CCNB2, CCT2, CCT3, CCT4, CCT5, CCT6A, CCT8, CDC40, CDK1, CDK2, CEBPZ, CENPF, CEPT1, CHD4, CHTF18, CKAP5, CLPB, CNP, COPE, COPG1, COPG2, COQ8A, COX6C,
CPSF1, CPSF2, CPSF3, CPSF7, CPT1A, CSE1L, CYFIP1, CYFIP2, DBN1, DDB1, DDX1, DDX20, DDX27, DDX3X, DDX5, DDX52, DHX15, DHX16, DHX38, DIAPH1, DICER1, DIMT1, DIS3, DKC1, DNAJA1,
DNAJA2, DNAJA3, DNAJB11, DNAJB2, DNAJB6, DNTTIP2, DPM1, DPM3, DYNC1H1, EBNA1BP2, EED, EEF1G, EEF2, EFTUD2, EIF3E, EIF3I, EIF3L, EIF4A1, EIF4E, EIF4ENIF1, ELP1, EP400, ERCC3, ERLIN2, ESPL1,
ETFA, ETV5, FANCD2, FARSA, FBL, FBXO6, FBXW7, FBXW8, FLNC, GANAB, GCDH, GCFC2, GCK, GCKR, GCN1, GEMIN2, GEMIN4, GEMIN5, GEMIN6, GEMIN7, GTF2I, GTF3C1, GTF3C2, GTF3C3, GTF3C4,
H1-10, H2AC19, H2BC13, H2BC3, H3C2, HACD3, HACL2, HADHB, HASPIN, HDAC1, HDAC11, HDAC2, HEATR1, HELLS, HHIP, HIGD1A, HJURP, HK1, HNRNPA0, HNRNPF, HNRNPH3, HNRNPK, HNRNPR, HSD17B12, HSPB1,
HSPD1, HSPH1, HUWE1, IDH3A, IDH3B, IDH3G, IGF2BP1, IGF2BP2, IGF2BP3, IGHA1, IGKC, IK, IKZF1, IPO13, IPO4, IPO5, IPO7, IPO8, IPO9, IQGAP2, IQGAP3, IRAK1, IRS4, KDM1A, KHSRP,
KIF2A, KPNA1, KPNA2, KPNA3, KPNA4, KPNA5, KPNB1, LAS1L, LBR, LDHA, LDHAL6A, LDHB, LGALS3BP, LMNA, LONP1, LRPPRC, LRRC47, LRRK2, MAGED2, MAGOH, MAIP1, MAPKAP1, MARS1, MAX, MCCC2,
MCM3, MCM7, MDN1, MLF2, MMS19, MOGS, MRPS22, MRPS34, MSH2, MSH3, MSH5, MSH6, MTHFD2, MYBBP1A, MYC, MYCBP2, MYL1, MYL6, MYO1B, MYO1C, MYO1D, MYO5C, MYO9A, MYO9B, NAT1,
NCBP1, NCBP2, NCLN, NDUFA10, NDUFA5, NDUFA8, NDUFB4, NDUFS1, NDUFS2, NDUFS3, NEK6, NEK7, NEK9, NOMO2, NONO, NOP2, NOP56, NTPCR, NUCLEOLIN, NUP107, NUP153, NUP155, NUP160, NUP188, NUP205,
NUP214, NUP35, NUP37, NUP43, NUP62, NUP85, NUP88, NUP93, NUP98, NXF1, OAT, OBI1, P4HA1, PAXBP1, PCBP1, PCNA, PDCD11, PELO, PES1, PFKP, PGM3, PHAX, PHB1, PHIP, PKM,
PLK1, PLOD3, PML, PNN, POLD1, POLE, POLE4, POLR2A, POLR2B, POM121, PPAN, PPP1CA, PPP6C, PPP6R1, PPP6R3, PPT1, PRKDC, PRPF6, PSAP, PSMA1, PSMA2, PSMA3, PSMA4, PSMA5, PSMA7,
PSMB1, PSMB3, PSMB4, PSMB5, PSMC1, PSMC2, PSMC3, PSMC4, PSMC6, PSMD2, PSMD3, PSMD4, PSMD5, PSMD6, PSME4, PTCD3, PTGES2, PTGS2, PTPN14, PYCR1, PYGB, RACK1, RAF1, RAN, RANBP2,
RANGAP1, RB1, RBM12B-AS1, RBM14, RBM22, RBM28, RBM34, RBM39, RBM8A, RCN1, RCN2, RCOR2, RFC2, RFC3, RFC5, RIF1, RNF2, RNGTT, RNH1, RNPS1, RO60, RPL10A, RPL11, RPL12, RPL13,
RPL14, RPL19, RPL23, RPL23A, RPL24, RPL3, RPLP0, RPN1, RPN2, RPP30, RPS11, RPS14, RPS15A, RPS16, RPS19, RPS2, RPS20, RPS23, RPS27, RPS3, RPS3A, RPS4Y1, RPS5, RPS7, RPS8,
RRP12, RUNX1, RUVBL1, RUVBL2, SAMHD1, SARS1, SEC13, SEC16A, SEC61A1, SEH1L, SENP3, SF3A1, SF3B2, SF3B3, SFXN1, SHOC2, SIRT7, SKP1, SLBP, SLC25A1, SLC25A11, SLC25A12, SLC25A13, SLC25A22, SLC25A4,
SLC25A42, SLC25A5, SLC25A6, SLFN5, SLIT2, SMAP1, SMARCA5, SMARCC1, SMC1A, SMC2, SMC3, SMC4, SMN2, SNRNP200, SNRPB, SNRPD1, SNRPD2, SNRPD3, SNRPE, SNRPF, SNRPG, SNUPN, SNW1, SON, SPTLC1,
SQOR, SQSTM1, SRRM1, SRRM2, SRSF1, SRSF11, SRSF2, SRSF3, SRSF4, SRSF5, SRSF6, SRSF7, SRSF9, SSR4, STAG1, STAG2, SUCLG1, SUGT1, SUMO2, SUMO3, SYNE2, TCAP, TCP1, TFIP11, THOC1,
THRAP3, TMPO, TOP1, TOP2A, TOR1AIP1, TP53, TRAP1, TRIM28, TRMT1L, TRRAP, TTC27, TTF2, TUBA1A, TUBA4A, TUBG1, TUBGCP2, TUFM, U2AF1, U2AF2, U2SURP, UBC, UBE3C, UBR2, UBR5, UPF3B,
UTP14A, UTP18, UTP4, UTP6, VPS4A, WASF1, WASF2, WDR33, WDR36, WDR5, WDR74, WDR77, WRNIP1, XAB2, XPO1, XPO5, XPOT, XRCC5, XRCC6, XRN1, YBX2, YBX3, YLPM1, YME1L1, YWHAB,
YWHAE, YWHAQ, ZFR, ZMYM2, ZNF121, ZNF281, ZNF326

Gene set: NUP133
nucleoporin 133kDa. The nuclear envelope creates distinct nuclear and cytoplasmic compartments in eukaryotic cells. It consists of two concentric membranes perforated by nuclear pores, large protein complexes that form aqueous channels to regulate the flow of macromolecules between the nucleus and the cytoplasm. These complexes are composed of at least 100 different polypeptide subunits, many of which belong to the nucleoporin family. The nucleoporin protein encoded by this gene displays evolutionarily conserved interactions with other nucleoporins. This protein, which localizes to both sides of the nuclear pore complex at interphase, remains associated with the complex during mitosis and is targeted at early stages to the reforming nuclear envelope. This protein also localizes to kinetochores of mitotic cells. [provided by RefSeq, Jul 2008] (NCBI Entrez Gene Database, 55746)
Link: http://www.ncbi.nlm.nih.gov/gene/55746
